Organism: Xenopus laevis
Source: Gene Ontology annotations
Aspect: cellular component
Evidence codes: IEA electronic annotation; ISS sequence or structural similarity

Genes annotated directly (5):
- cenpc.L (centromere protein C L homeolog): located in, IEA
- hells.L (helicase, lymphoid specific L homeolog): located in, IEA
- incenp.L (inner centromere protein L homeolog): located in, ISS
- lrwd1.L (leucine-rich repeats and WD repeat domain containing 1 L homeolog): located in, ISS
- suv39h1.L (suppressor of variegation 3-9 homolog 1 L homeolog): is active in, ISS

GO term: pericentric heterochromatin
Heterochromatin that is located adjacent to the CENP-A rich centromere 'central core' and characterized by methylated H3 histone at lysine 9 (H3K9me2/H3K9me3).
Identifier: GO:0005721
Synonyms: centric heterochromatin; centromeric heterochromatin
Parent terms: is a heterochromatin; part of chromosome, centromeric region
